Organism: Homo sapiens
Source: miEAA, miRPathDB Reactome mature

microRNAs (3):
- hsa-miR-3200-5p
- hsa-miR-518c-5p
- hsa-miR-4539

microRNA set: Terminal pathway of complement
